# HU 211

Organism: Homo sapiens
Source: Harmonizome dataset CTD Gene-Chemical Interactions
Set type: chemical
Association: gene-chemical associations by manual literature curation
Measurement: association by literature curation

Genes (22):
SRC, CARTPT, AKT1, MAPK3, HTR1A, PTK2, MPO, TRPV2, BDNF, CASP3, GSK3B, TH, IL6, CNR1, PARP1, TNF, TAC1, MAPK1, MAPK8, STAT3, HTR2A, MAPK9

Link: http://ctdbase.org/detail.go?type=chem&acc=C062018
